microRNA set: NONHSAG003824
Species: Homo sapiens
Database: miEAA, NPInter precursor

microRNAs (1):
hsa-mir-6766
